Organism: Xenopus laevis
Source: Gene Ontology annotations
Aspect: biological process
Evidence codes: IEA electronic annotation

Genes annotated directly (1):
- ptgr2.S: acts upstream of or within, IEA

Further genes annotated to more specific terms (5):
- ptgs1.S (prostaglandin-endoperoxide synthase 1 S homeolog)
- ptgs2.S (prostaglandin-endoperoxide synthase 2S homeolog)
- ptges2.L
- prxl2b.L (peroxiredoxin like 2B L homeolog)
- ptgs2.L (prostaglandin-endoperoxide synthase 2 L homeolog)

GO term: prostaglandin metabolic process
The chemical reactions and pathways involving prostaglandins, any of a group of biologically active metabolites which contain a cyclopentane ring due to the formation of a bond between two carbons of a fatty acid. They have a wide range of biological activities.
Identifier: GO:0006693
Synonyms: prostaglandin metabolism
Parent terms: is a prostanoid metabolic process
Child terms with annotated genes: prostaglandin biosynthetic process (5)
